unsaturated fatty acid biosynthetic process
Aspergillus nidulans FGSC A4, Gene Ontology annotations

The chemical reactions and pathways resulting in the formation of an unsaturated fatty acid, any fatty acid containing one or more double bonds between carbon atoms.

Identifier: GO:0006636
Synonyms: unsaturated fatty acid anabolism; unsaturated fatty acid biosynthesis; unsaturated fatty acid formation; unsaturated fatty acid synthesis
Parent terms: is a fatty acid biosynthetic process; is a unsaturated fatty acid metabolic process
Aspect: biological process
Evidence codes: IBA biological aspect of ancestor; IEA electronic annotation; IMP mutant phenotype

Genes annotated directly (4):
- ANIA_01037 (oleate delta-12 desaturase odeA): involved in, IBA
- ANIA_04135 (stearoyl-CoA 9-desaturase sdeB): involved in, IBA; IEA | acts upstream of or within, IMP PMID:15050539
- ANIA_06731 (stearoyl-CoA 9-desaturase sdeA): involved in, IBA; IEA | acts upstream of or within, IMP PMID:15050539
- ANIA_07204 (oleate delta-12 desaturase an2): involved in, IBA
